Organism: Saccharomyces cerevisiae S288C
Source: Gene Ontology annotations
Aspect: biological process
Evidence codes: IDA direct assay

Genes annotated directly (1):
- YER010C (bifunctional 4-hydroxy-4-methyl-2-oxoglutarate aldolase/oxaloacetate decarboxylase): involved in, IDA PMID:24359411

GO term: 3,4-dihydroxybenzoate catabolic process
The chemical reactions and pathways resulting in the breakdown of 3,4-dihydroxybenzoate.
Identifier: GO:0019619
Synonyms: protocatechuate breakdown; protocatechuate catabolic process; protocatechuate catabolism; protocatechuate degradation
Parent terms: is a catechol-containing compound catabolic process; is a 3,4-dihydroxybenzoate metabolic process; is a monocarboxylic acid catabolic process
